Organism: Rattus norvegicus
Source: Reactome, Enrichment Map gene sets
Note: members projected from human orthologs

Genes (29):
Usp5, Ube2r2, Ube2g2, Uchl3, Ube2e1, Ubc, Ube2e3, Ubbl1, Ube2a, Ube2w, Ube2k, Ube2d1, Ube2t, Ube2z, Ube2q2, Ube2s, Ube2d2, Ube2g1, Uba6, Ube2h, Ube2l3, Otulin, Ube2c, Ubb, Ube2b,
Uba1, Cdc34, Usp7, Rps27a

Pathway: Synthesis of active ubiquitin: roles of E1 and E2 enzymes
Identifier: R-RNO-8866652.1
